# proteolysis

Organism: Candida tropicalis MYA-3404
Source: Gene Ontology annotations
Aspect: biological process
Evidence codes: IEA electronic annotation

The hydrolysis of proteins into smaller polypeptides and/or amino acids by cleavage of their peptide bonds.

Genes annotated directly: acts upstream of or within, IEA (80):
- NMA111 (Nma111p)
- CTRG_05138 (M48 family metallopeptidase)
- CTRG_01134 (m-AAA protease subunit)
- ULP3 (SUMO protease)
- CTRG_03508 (uncharacterized protein)
- SAP9 (aspartyl protease)
- LAP41 (metalloaminopeptidase)
- SAP7 (Sap7p)
- RIM13 (Rim13p)
- CTRG_03750 (pepsin-like aspartic protease)
- IMP2 (endopeptidase catalytic subunit)
- GPI8 (GPI-anchor transamidase)
- AXL1 (Axl1p)
- SAP10 (aspartyl protease SAP10)
- CTRG_02113 (pepsin-like aspartic protease)
- PRC3 (carboxypeptidase C)
- AFG3 (AAA family ATPase)
- APR1 (proteinase A)
- CTRG_02385 (rhomboid protease)
- CTRG_00737 (C48 family peptidase)
- KEX2 (kexin)
- CTRG_02698 (uncharacterized protein)
- CTRG_01010 (uncharacterized protein)
- CTRG_05751 (uncharacterized protein)
- CTRG_02710 (pepsin-like aspartic protease)
- STE23 (metalloendopeptidase)
- DDI1 (Ddi1p)
- CTRG_02711 (uncharacterized protein)
- APE3 (Ape3p)
- CTRG_02746 (methionine aminopeptidase)
- DAP2 (Dap2p)
- SAP8 (Sap8p)
- CTRG_04813 (putative aminopeptidase)
- CTRG_05410 (dipeptidyl-peptidase III)
- MAS2 (mitochondrial-processing protease subunit alpha)
- LKH1 (bifunctional aminopeptidase/epoxide hydrolase)
- LAP4 (Lap4p)
- CTRG_03767 (methionine aminopeptidase)
- ESP1 (separase)
- CTRG_04076 (M18 family aminopeptidase)
- STE24 (zinc metalloprotease)
- MCA1 (Ca(2+)-dependent cysteine protease)
- CTRG_02620 (uncharacterized protein)
- SAP30 (aspartyl protease SAP30)
- APE2 (metallo-aminopeptidase)
- ECM14 (putative metallocarboxypeptidase)
- PRD1 (metalloendopeptidase)
- CTRG_02023 (M28 family metallopeptidase)
- CPY1 (carboxypeptidase C)
- CTRG_05122 (uncharacterized protein)
- QCR2 (ubiquinol--cytochrome-c reductase subunit 2)
- CYM1 (Cym1p)
- CTRG_04069 (aspartyl aminopeptidase)
- PIM1 (ATP-dependent Lon protease)
- CTRG_00700 (pepsin-like aspartic protease)
- CTRG_02123 (uncharacterized protein)
- RBD1 (Rbd1p)
- CTRG_01009 (S8 family peptidase)
- LAP3 (bleomycin hydrolase)
- CTRG_00280 (M20 family metallopeptidase)
- CTRG_02769 (uncharacterized protein)
- CTRG_01957 (proteasome regulatory particle lid subunit)
- ULP1 (Ulp1p)
- YPS7 (putative aspartic endopeptidase)
- CTRG_00505 (S10 family peptidase)
- CTRG_06129 (ubiquinol--cytochrome-c reductase subunit)
- IMP1 (endopeptidase catalytic subunit)
- CTRG_00287 (M20 family metallopeptidase)
- CTRG_04891 (serine-type carboxypeptidase)
- PRB1 (Prb1p)
- CTRG_05182 (proteinase B)
- CTRG_00096 (pepsin-like aspartic protease)
- CTRG_00219 (uncharacterized protein)
- CTRG_03920 (metalloendopeptidase)
- CTRG_00755 (C48 family peptidase)
- MAS1 (Mas1p)
- STE13 (Ste13p)
- CTRG_03003 (metalloendopeptidase)
- CTRG_04814 (uncharacterized protein)
- CTRG_03844 (uncharacterized protein)

Further genes annotated to more specific terms (7):
- VPS28 (ESCRT-I subunit protein)
- SNF7 (ESCRT-III subunit protein)
- VPS23 (ubiquitin-binding ESCRT-I subunit protein)
- TFP1 (H(+)-transporting V1 sector ATPase subunit A)
- CTRG_00764 (rRNA-processing protein)
- VPS34 (phosphatidylinositol 3-kinase)
- VPS36 (ESCRT-II subunit protein)

Identifier: GO:0006508
Synonyms: peptidolysis
Parent terms: is a protein metabolic process
Child terms with annotated genes: protein processing (9)
